Maturation of 5.8S rRNA Fm Tricistronic rRNA Trans (GO:0000466)
Homo sapiens, Enrichr library GO Biological Process 2026

Set type: genes annotated to a Gene Ontology biological process
Resource: http://www.geneontology.org/

Genes (30):
WDR12 WDR18 ERI1 LAS1L ABT1 EXOSC2 RPL37 NOP14 PELP1 EXOSC8 SENP3 RPP40 UTP20 RCL1 RPS21 PES1 MDN1 NOP9 EXOSC7 EXOSC10 NOL9 EXOSC3 FTSJ3 URB1 EXOSC9
ERI2 RRS1 KRI1 TEX10 ERI3
